# cytosol to ERGIC protein transport

Organism: Rattus norvegicus
Source: Gene Ontology annotations
Aspect: biological process
Evidence codes: ISO sequence orthology; ISS sequence or structural similarity

The directed movement of proteins from the cystosol to the endoplasmic reticulum-Golgi intermediate compartment (ERGIC).

Genes annotated directly (1):
- Tmed10 (transmembrane p24 trafficking protein 10): involved in, ISS; ISO

Identifier: GO:0106273
Parent terms: is a protein transport
